Organism: Saccharomyces cerevisiae S288C
Source: Saccharomyces Genome Database phenotype annotations

Genes whose perturbation gives this phenotype (4):
- ECO1 (Eco1p): conditional, classical genetics, permissive temperature (30°C), 100% of Rad53p is phosphorylated in the presence of oxidative stress in the mutant compared to 50% i PMID:34897432
- SML1 (ribonucleotide reductase inhibiting protein SML1): null, classical genetics, S/T phosphorylation of Rev1p is increased by 46% in oxidatively stressed cells PMID:32005731
- HCM1 (Hcm1p): null, classical genetics, increased protein carbonylation, an indicator of an altered oxidative stress response PMID:20847055
- AAT2 (aspartate transaminase AAT2): null, classical genetics, increased phosphorylation of eIF2α relative to wt in response to hydrogen peroxide induced oxidative PMID:35621265

Phenotype: protein/peptide modification: increased (hydrogen peroxide)
Parent terms: is a protein/peptide modification: increased
